Relations of Homo sapiens MARCHF10 in curated interaction databases, through Pathway Commons

MARCHF10 interacts with ANLN (IntAct/BioGRID) [PMID 25416956]; APP (BioGRID) [PMID 21832049]; CTBP1 (IntAct/BioGRID) [PMID 24722188]; HTRA2 (IntAct) [PMID 32814053]; JPH3 (IntAct) [PMID 32814053]; NTAQ1 (IntAct/BioGRID) [PMID 25416956]; SPRED1 (IntAct) [PMID 32814053]; SRPK2 (IntAct/BioGRID) [PMID 23602568]; UBE2H (IntAct/BioGRID) [PMID 19549727]; UNC45A (IntAct/BioGRID) [PMID 25416956, 31515488, 32296183].